microRNA set: positive regulation of peptidyl-tyrosine autophosphorylation (GO:1900086)
Species: Rattus norvegicus
Database: miEAA, GO Annotations indirect mature

microRNAs (5):
rno-miR-150-5p, rno-miR-203a-3p, rno-miR-29a-3p, rno-miR-29b-3p, rno-miR-542-3p
